Disease: hypotrichosis 14
Species: Rattus norvegicus
Database: Rat Genome Database disease ontology annotations
Description: A hypotrichosis that is characterized by sparse to absent lanugo-like scalp hair, sparse and brittle eyebrows, and sparse eyelashes and body hair and that has material basis in homozygous or compound heterozygous mutation in the LSS gene on chromosome 21q22.
Identifier: DOID:0080582
Synonyms: HYPT14
Parent terms: is a hypotrichosis
Evidence codes: ISO sequence orthology

Genes annotated directly (1):
- Lss (lanosterol synthase): ISO from OMIM; ISO from ClinVar PMID:25741868
